PD019530
Homo sapiens, Probes & Drugs

Targets (4):
- ADORA1 (adenosine A1 receptor): biochemical pActivity 6.34
- ADORA2A (adenosine A2a receptor): biochemical pActivity 4.22
- ADORA3 (adenosine A3 receptor): cellular pActivity 4.21
- AHCY (adenosylhomocysteinase): inhibitor; biochemical pActivity 8.5
